# MAPK1 (mitogen-activated protein kinase 1)

Organism: Homo sapiens
Source: KEA3, STRING.bind library
Content: physical partners from STRING

Interacting proteins (207):
A1BG-AS1, ABL1, ABL2, AGER, AGGF1, AGK, AGT, AGTRAP, AKAP9, AP2A1, AP2A2, AP2B1, AP2M1, AP2S1, AP3B1, APBB1IP, APP, ARAF, ARR3, ARRB1, ARRB2, ATG7, BCL2L11, BRAF, CAPN2,
CAV3, CCL11, CCL4, CCND1, CDC14A, CDC14B, CDC42, CDK12, CDK13, CDK5RAP3, CDK9, CDKN3, CDX2, CEP350, CHEK2, CLCN6, CLTA, CLTC, CLTCL1, CNKSR1, CNKSR2, CSK, CXCL12, DAPK1, DLG1,
DLG2, DLG3, DLG4, DUSP16, DUSP2, DUSP23, DUSP4, DUSP5, DUSP6, DUSP9, EDN1, EFNB3, ELK1, ESRP1, ETS1, F2, F2R, FAM114A2, FAM131B, FGA, FGB, FGFR1, FGFR2, FGFR3, FGFR4,
FGG, FHL2, FN1, FOXM1, FRK, FRS3, FXR1, FYN, GAB2, GRB2, HMGB1, HMMR, HRAS, IER3, IGDCC4, IL17RD, IL2, IL2RA, IL2RB, IL2RG, IQGAP1, IQGAP3, IRF3, ITGA2B, ITGB3,
JAK1, JAK3, JUN, KDM7A, KIAA1549, KRAS, KSR1, KSR2, L1CAM, LAMTOR2, LAMTOR3, LCK, LMNA, LRRK1, LRRK2, MAP2K1, MAP2K2, MAP2K3, MAP2K5, MAP2K6, MAP2K7, MAPK3, MAPK7, MAPKAPK2, MAPKAPK3,
MAPKAPK5, MARK3, MATK, MEF2A, MEF2B, MEF2C, MEF2D, MICAL2, MKNK2, MPRIP, NAV1, NEK2, NFKB2, NOS3, NRAS, OBSCN, PAPSS1, PARP1, PDCD6IP, PEA15, PKM, PPP2CA, PPP2CB, PPP2R1A, PPP2R1B,
PPP2R5B, PPP2R5C, PRTG, PTK2, PTPDC1, PTPN11, PTPN3, PTPN7, PTPRR, QKI, RAC1, RAC2, RAC3, RAF1, RAP1A, RAP1B, RBSN, RET, RPS6KA1, RPS6KA2, RPS6KA3, RPTOR, RRAS2, S100A12, S100B,
SAA1, SDK2, SFN, SH3GL2, SHC1, SMAD3, SNAI1, SND1, SOS1, SPEG, SRC, STAT3, TENT4A, TLN1, TNIP1, TOB1, TP53, TRAK1, TRAPPC4, TRIM24, TRIO, VCL, VWF, WDR83, YBX1,
YES1, YWHAB, YWHAE, YWHAG, YWHAH, YWHAZ, ZC3HAV1
